# sphingomyelin phosphodiesterase activator activity

Organism: Mus musculus
Source: Gene Ontology annotations
Aspect: molecular function
Evidence codes: IBA biological aspect of ancestor; IEA electronic annotation; ISO sequence orthology

Binds to and increases the activity of the enzyme sphingomyelin phosphodiesterase.

Genes annotated directly (2):
- Nsmaf (neutral sphingomyelinase (N-SMase) activation associated factor): enables, IBA; ISO
- Stx4a (syntaxin 4A (placental)): enables, IEA; ISO

Identifier: GO:0016230
Synonyms: neutral sphingomyelinase activator
Parent terms: is a lipase activator activity
